# autophagic vacuole

Organism: Homo sapiens
Source: Harmonizome dataset GO Cellular Component Annotations 2015
Set type: cellular component

A double-membrane-bounded compartment in which endogenous cellular material is sequestered; known as autophagosome in yeast. (Gene Ontology, GO_0005776)

Genes (37):
- AMBRA1 (autophagy and beclin 1 regulator 1)
- ATG14 (autophagy related 14)
- ATG16L1 (autophagy related 16 like 1)
- ATG5 (autophagy related 5)
- C9orf72 (C9orf72-SMCR8 complex subunit)
- CLN3 (CLN3 lysosomal/endosomal transmembrane protein, battenin)
- FYCO1 (FYVE and coiled-coil domain autophagy adaptor 1)
- GABARAP (GABA type A receptor-associated protein)
- GABARAPL1 (GABA type A receptor associated protein like 1)
- GABARAPL2 (GABA type A receptor associated protein like 2)
- HAP1 (huntingtin associated protein 1)
- HTT (huntingtin)
- ILRUN (inflammation and lipid regulator with UBA-like and NBR1-like domains)
- MAP1LC3A (microtubule associated protein 1 light chain 3 alpha)
- MAP1LC3B (microtubule associated protein 1 light chain 3 beta)
- MAP1LC3C (microtubule associated protein 1 light chain 3 gamma)
- NBR1 (NBR1 autophagy cargo receptor)
- OPTN (optineurin)
- OSBPL7 (oxysterol binding protein like 7)
- RAB12 (RAB12, member RAS oncogene family)
- RAB23 (RAB23, member RAS oncogene family)
- RAB24 (RAB24, member RAS oncogene family)
- RALB (RAS like proto-oncogene B)
- SQSTM1 (sequestosome 1)
- SRPX (sushi repeat containing protein X-linked)
- TBC1D14 (TBC1 domain family member 14)
- TBC1D17 (TBC1 domain family member 17)
- TBC1D25 (TBC1 domain family member 25)
- TBC1D5 (TBC1 domain family member 5)
- TP53INP1 (tumor protein p53 inducible nuclear protein 1)
- TP53INP2 (tumor protein p53 inducible nuclear protein 2)
- ULK1 (unc-51 like autophagy activating kinase 1)
- USP33 (ubiquitin specific peptidase 33)
- WASHC1 (WASH complex subunit 1)
- WDFY3 (WD repeat and FYVE domain containing 3)
- WIPI2 (WD repeat domain, phosphoinositide interacting 2)
- ZFYVE1 (zinc finger FYVE-type containing 1)

Link: http://amigo.geneontology.org/amigo/term/GO:0005776
